Organism: Xenopus laevis
Source: Alliance of Genome Resources disease annotations
Evidence codes: IEA electronic annotation

Associated genes (5):
- tap2.L (transporter 2, ATP-binding cassette, sub-family B (MDR/TAP) L homeolog): implicated via orthology, IEA based on TAP2 (Hsa)
- sod2.L (superoxide dismutase 2 L homeolog): implicated via orthology, IEA based on SOD2 (Hsa)
- sod2.S (superoxide dismutase 2 S homeolog): implicated via orthology, IEA based on SOD2 (Hsa)
- cyp1a1.L (cytochrome P450 family 1 subfamily A member 1 L homeolog): implicated via orthology, IEA based on CYP1A1 (Hsa)
- cyp1a1.S (cytochrome P450 family 1 subfamily A member 1 S homeolog): implicated via orthology, IEA based on CYP1A1 (Hsa)

Disease: reactive arthritis
An arthritis that is an autoimmune disease which develops due to an infection located elsewhere in the body.
Identifier: DOID:6196
Synonyms: Fiessinger Leroy Reiter syndrome; post-bacterial arthropathy; postdysenteric arthropathy; Post Infectious Arthritis; Postinfectious Arthritis; Reiter's Disease
Parent terms: is a autoimmune disease of musculoskeletal system; is a spondyloarthropathy; is a primary immunodeficiency disease; is a septic arthritis
